# methenyltetrahydrofolate cyclohydrolase activity

Organism: Sus scrofa
Source: Gene Ontology annotations
Aspect: molecular function
Evidence codes: IBA biological aspect of ancestor; IEA electronic annotation

Catalysis of the reaction: 5,10-methenyltetrahydrofolate + H2O = 10-formyltetrahydrofolate.

Genes annotated directly (3):
- MTHFD2L (methylenetetrahydrofolate dehydrogenase (NADP+ dependent) 2 like): enables, IEA; IBA
- MTHFD2 (methylenetetrahydrofolate dehydrogenase (NADP+ dependent) 2, methenyltetrahydrofolate cyclohydrolase): enables, IEA; IBA
- MTHFD1 (methylenetetrahydrofolate dehydrogenase, cyclohydrolase and formyltetrahydrofolate synthetase 1): enables, IEA; IBA

Identifier: GO:0004477
Synonyms: 5,10-methenyl-THF cyclohydrolase activity
Parent terms: is a cyclohydrolase activity
